Organism: Sus scrofa
Source: Gene Ontology annotations
Aspect: cellular component
Evidence codes: IEA electronic annotation

Genes annotated directly (1):
- AQP8 (aquaporin 8): located in, IEA

GO term: intracellular canaliculus
An apical plasma membrane part that forms a narrow enfolded luminal membrane channel, lined with numerous microvilli, that appears to extend into the cytoplasm of the cell. A specialized network of intracellular canaliculi is a characteristic feature of parietal cells of the gastric mucosa in vertebrates.
Identifier: GO:0046691
Synonyms: canalicular membrane
Parent terms: is a cellular anatomical structure; part of apical plasma membrane
